ZNF586 (zinc finger protein 586)
Homo sapiens, ChEA3 tissue library, urinary

Content: genes co-expressed with the factor in samples of this tissue

Co-expressed genes (300):
ZNF846, CTD-2553L13.7, RPL31P58, ZNF808, USP31, ZNF417, ZNF552, TULP4, SMG1P1, ZNF160, RAB11FIP1P1, ZNF81, MCTP2, PSMD10P1, TET2, SMG1, ZNF277, ZNF587B, RP11-255H23.2, ZNF321P, ZNF561, ZNF440, LONP2, AC004980.7, LIMD1,
HNRNPRP1, RP11-420A21.1, ZNF91, SPG11, CSKMT, RP11-1023L17.1, USP3, KNOP1P2, IPO5P1, LCOR, OMG, RP11-507K12.1, DDX18P5, ARID1B, DCLRE1C, NF1, TANC2, ATOSA, SIDT1, KMT2C, ELK4, DIP2C-AS1, RP11-705C15.2, CACNB2, TMC7,
AP000769.1, ZNF254, LRRC37A3, ZNF611, RP11-274B21.1, ZMYM2, ZNF708, CCSER1, REL, CYP19A1, IKZF2, RP11-793H13.12, FRY, TPM3P9, RP11-332O19.2, PFN1P2, VPS13D, SERINC5, ZNF528, ZNF559-ZNF177, CRIPTOP5, NFAT5, CDC42EP3P1, USP34, RP5-1049G16.4,
ARFGEF3, GCNT7, TBX3, DGKH, RPL18P10, SMG1P3, ZNF211, WDR74, FRYL, RP1-315G1.1, ACP6, NDUFS5P1, ZNF776, ZNF75BP, TAOK1, ZNF600, SLX4IP, ZNF439, ARAP2, ZNF816, FSBP, RP11-22B10.3, CTD-2062A1.2, ZNF562, RP11-631M21.7,
ANKMY1, GANC, AAK1, GPATCH2L, FP325331.1, SLC68A2P, ARID2, TIGD1, ZNF292, RP5-1021I20.4, EMP2, SDR42E1, BRAF, ZNF442, VPS13C, ZNF564, RP11-393I2.2, ZNF701, GS1-165B14.2, ZNF525, FER1L4, RP13-104F24.1, RP11-124L9.1, HMBOX1, TAF1,
BAZ2B, TSHZ2, NPAS2, ACOXL, AC006461.2, ZNF460, BIRC6, EIF4A2, ZNF235, CYP4F12, SPDYE5, SPATA31G1, BNIP3P8, TMEM154, ZNF836, KARS1P1, ZNF700, ZNF799, RP11-556O9.4, ST3GAL5, TTC6, ACTR3C, KIF28P, IQANK1, RP1-95L4.2,
KRR1P1, ILF2P1, RP11-351O1.4, POLR1HASP, CTC-527H23.1, RP11-210K20.6, CFAP44, RP1-168P16.3, ESR2, ZNF264, BLTP1, ZNF671, GAPDHP42, TRERF1, ANKRD50, VPS13B, BNIP3P25, ZNF626, PPFIBP2, POLR2J2, ZNF107, RP11-453N18.1, ZNF154, MAML3, PGAP1,
NOTCH2NLA, RP11-8L18.3, RP11-454F8.2, PRDM2, TRAK1, AGO4, BNIP3P42, SPDYE16, PPP1R11P2, LPP, RPL9P30, ADGB, ZNF790, RABGAP1L, ATP8B1, AC003989.4, VPS8, RP11-995C19.2, CENPUP2, PARP8, ATF7IP, SMG1P4, ZNF75D, INO80D, FDPSP7,
LRRC37B, TRIM13, ZNF493, ENTPD3, FBXL13, ZNF571, RP11-252A24.2, ZNF652, RPL37P1, BNIP3P10, SPDYE10, BNIP3P39, ANKRD20A5P, THADA, BNIP3P40, SZT2, ZNF141, ZNF638, HECTD2, B4GALNT2, SACK1F, SPICE1, CYP4Z2P, RP11-488L18.4, RNF213,
RP11-56B16.1, ZNF814, RP11-188C12.2, RC3H1, HSD17B2, ALOX12P2, ZNF551, ADAD1P2, ZNF736, ZNF717, KRTAP5-7, AC006116.20, ZNF320, SGPL1, RBM14-RBM4, NPIPB4, DDX18P1, USF3, INPP4B, FERP1, RP11-354B3.1, AHR, SETMAR, BNIP3P26, DTWD1,
SCUBE2, CEP192, POU5F2, AC002543.2, LNPEP, ASH1L, FARP2, MARCKSL1P1, ZNF737, WASH5P, SLC14A1, PCGF3, SAMD12, SPDYE3, TMEM107, INSYN2A, CMYA5, TMEM63A, RP11-177N22.2, ARHGAP32, GS1-124K5.2, ZNF280D, BMP2KL, ZNF544, RP11-380I10.2,
SETP5, ZNF33BP1, FNTA, NAALADL2, SPIDR, ZNF484, ZNF680, BRWD1P3, NPAP1, GDAP2, RP11-829H16.5, MARK3P1, DENND2D, MGA, TP53INP1, NRBF2P5, RP11-180P8.4, ZNF43, ITPRIPL2, CTD-2381F24.1, RP1-37M3.8, LRP2BP, GTF2I, DHRS2, TET3
